Therapeutic Target Database, successful target

Drugs by highest clinical status
Approved: Carbinoxamine (antagonist); Azelastine (antagonist); Cyproheptadine (antagonist); Desloratadine (antagonist); Fexofenadine (antagonist); Mepyramine maleate (antagonist); Dexbrompheniramine (antagonist); Emedastine (antagonist); Buclizine (antagonist); Pheniramine (antagonist); Ergotidine (agonist); Olopatadine (antagonist); Dexchlorpheniramine Maleate (modulator); Loratadine (antagonist); Aceprometazine (antagonist); Doxepin (inhibitor); Antazoline (antagonist); Mizolastine (antagonist); Phenindamine (antagonist); Dimethindene (antagonist); Cyclizine (antagonist); Trimeprazine (antagonist); Mepyramine (antagonist); Levocabastine (antagonist); Brompheniramine (antagonist); Mequitazine (antagonist); Oxatomide (antagonist); Tripelennamine (antagonist); Chlorpheniramine (antagonist); Clemastine (antagonist); Cetirizine (antagonist); Epinastine (antagonist); Triprolidine (antagonist); Chlophedianol (antagonist); Pemirolast (antagonist); Methdilazine (antagonist); Levocetirizine dihydrochloride (antagonist); Azatadine (antagonist); Acrivastine (antagonist); Hydroxyzine (antagonist); Alcaftadine (antagonist); Ethopropazine (modulator); Cinnarizine (antagonist); Propiomazine (antagonist); Promethazine (antagonist); Bepotastine (antagonist); Dimenhydrinate (antagonist); Diphenylpyraline (antagonist); Doxylamine (antagonist); Bromodiphenhydramine (antagonist); Ketotifen (antagonist); (S)-(+)-Dimethindene maleate (antagonist); Diphenhydramine (antagonist); Tranilast (antagonist)
Phase 4: RUPATADINE (inhibitor)
Phase 3: AC-170 (antagonist); Carebastine (antagonist)
Phase 2: Noberastine (antagonist); LY-2624803 (modulator); E-4716 (modulator); OBE-101 (modulator); Vapitadine (antagonist); UCB-35440 (modulator); RP5063 (partial agonist)
Patented: Citalopram derivative 1 (inhibitor); PMID29334795-Compound-61; Piperidine derivative 1
Withdrawn from market: Terfenadine (antagonist); Astemizole (antagonist)
Discontinued in Preregistration: Norastemizole (modulator)
Discontinued in Phase 2: SUN-1334H (antagonist); Mequitamium iodide (modulator); HSR-609 (antagonist); ReN-1869 (antagonist); GSK835726 (antagonist)
Discontinued in Phase 1: AZD-1744 (modulator); GSK1004723 (antagonist)
Terminated: Selenotifen (modulator); KA-398 (modulator)
Investigative: UR-PG131A (agonist); (-)-trans-H2-PAT (antagonist); 9-Phenyl-2,3-dihydro-1H-indeno[2,1-c]pyridine (inhibitor); Hydroxyclemastine (antagonist); 1-[(Furan-2(5H)-one)-4-methyl]-desloratadine (inhibitor); Diphenyl(piperidin-4-yl)methanol (inhibitor); 2-(3-iodophenyl)histamine (agonist); 3,3-diphenylpropan-1-amine (inhibitor); (+/-)-cis-H2-PAT (antagonist); 2-pyridylethylamine (agonist); methylhistaprodifen (agonist); BU-E 47 (antagonist); dimethylhistaprodifen (agonist); (+)-trans-H2-PAT (antagonist); (+)-cis-H2-PAT (antagonist); histaprodifen (agonist); 2-(3-chlorophenyl)histamine (agonist); UR-PG55B (agonist); 2-(2-thiazolyl)ethanamine (agonist); 8R-Lisuride (agonist); UR-PG153 (agonist); (S)-cetirizine (antagonist); 9-(Aminomethyl)-9,10-dihydroanthracene (inhibitor); N,N-dimethyl-2,2-diphenylethanamine (inhibitor); N-methyl-3,3-diphenylpropan-1-amine (inhibitor); N,N-Dimethyl-3,3-diphenylpropan-1-amine (inhibitor); DIMEBOLIN (inhibitor); VUF-10148 (inhibitor); 2-(9,10-dihydroanthracen-9-yl)-N-methylethanamine (inhibitor); 4,4-Diphenylbutan-1-amine (inhibitor); oxo-arpromidine (agonist); N-methyl-4,4-diphenylbutan-1-amine (inhibitor); 9-(2-aminoethyl)-9,10-dihydroanthracene (inhibitor); KF-A6 (inhibitor); arpromidine (antagonist); MDL-28163 (inhibitor); UR-PG146 (agonist); 2-(3-bromophenyl)histamine (agonist); 1-(4-p-Tolyl-butyl)-piperidine (inhibitor); 9-(2-aminopropyl)-9,10-dihydroanthracene (inhibitor); N,N-dimethyl-4,4-diphenylbutan-1-amine (inhibitor); R-dimethindene (inhibitor); impromidine (antagonist); 9-OH-risperidone (antagonist); OCTOCLOTHEPIN (inhibitor); R-226161 (inhibitor); 4-(4-butylpiperidin-1-yl)-1-o-tolylbutan-1-one (inhibitor)

Function: In peripheral tissues, the H1 subclass of histamine receptors mediates the contraction of smooth muscles, increase in capillary permeability due to contraction of terminal venules, and catecholamine release from adrenal medulla, as well as mediating neurotransmission in the central nervous system.
Class: GPCR rhodopsin
Synonyms: HH1R; H1R
Gene: HRH1
Target: Histamine H1 receptor (H1R)
